response to platelet-derived growth factor
Canis lupus familiaris, Gene Ontology annotations

Any process that results in a change in state or activity of a cell or an organism (in terms of movement, secretion, enzyme production, gene expression, etc.) as a result of a platelet-derived growth factor stimulus.

Identifier: GO:0036119
Synonyms: response to PDGF stimulus; response to platelet-derived growth factor stimulus
Parent terms: is a response to growth factor
Child terms with annotated genes: cellular response to platelet-derived growth factor stimulus (8)
Aspect: biological process
Evidence codes: IEA electronic annotation

Genes annotated directly (2):
- DDIT3 (DNA damage inducible transcript 3): involved in, IEA
- FER (FER tyrosine kinase): involved in, IEA

Further genes annotated to more specific terms (8):
- HAS2 (hyaluronan synthase 2)
- IQGAP1 (IQ motif containing GTPase activating protein 1)
- MARS1 (methionyl-tRNA synthetase 1)
- MTSS2 (MTSS I-BAR domain containing 2)
- PDGFRB (platelet derived growth factor receptor beta)
- PDGFRL (platelet derived growth factor receptor like)
- SYAP1 (synapse associated protein 1)
- TLR4 (toll like receptor 4)
